dysmorphism
Homo sapiens, Harmonizome dataset GeneRIF Biological Term Annotations

Set type: biological term
Association: gene-biological term associations from literature-supported statements describing functions of genes
Measurement: association by literature curation

Genes (17):
- TBX15 (T-box transcription factor 15)
- KCNK9 (potassium two pore domain channel subfamily K member 9)
- TBCE (tubulin folding cofactor E)
- CTDP1 (CTD phosphatase 1)
- MED12 (mediator complex subunit 12)
- ABL1 (ABL proto-oncogene 1, non-receptor tyrosine kinase)
- DHODH (dihydroorotate dehydrogenase (quinone))
- TWIST1 (twist family bHLH transcription factor 1)
- LARP7 (La ribonucleoprotein 7, transcriptional regulator)
- POC1A (POC1 centriolar protein A)
- NF1 (neurofibromin 1)
- NALCN (sodium leak channel, non-selective)
- MECP2 (methyl-CpG binding protein 2)
- GSTP1 (glutathione S-transferase pi 1)
- HDAC4 (histone deacetylase 4)
- WNT10A (Wnt family member 10A)
- MRRF (mitochondrial ribosome recycling factor)
